Organism: Mus musculus
Source: Enrichr library MGI Mammalian Phenotype 2017
Set type: genes associated with a phenotype

Genes (15):
Adora3, Gab2, Kit, Mir142, Ndst2, Pak1, Pla2g3, Ptgdr, Ptgds, Ptprc, Rhoh, Stim1, Stxbp2, Trib3, Vamp8

Gene list: MP:0008765 decreased mast cell degranulation
